GO term: phosphatidylinositol-3-phosphate binding
Species: Candidozyma auris
Database: Gene Ontology annotations
Description: Binding to phosphatidylinositol-3-phosphate, a derivative of phosphatidylinositol in which the inositol ring is phosphorylated at the 3' position.
Identifier: GO:0032266
Synonyms: phosphatidylinositol 3-phosphate binding; PtdIns-3-P binding
Parent terms: is a phosphatidylinositol phosphate binding
Aspect: molecular function
Evidence codes: IEA electronic annotation

Genes annotated directly (2):
- B9J08_002455: enables, IEA
- CJI97_001999: enables, IEA
